thiomersal
Homo sapiens, DrugCentral

Targets (20):
- ADORA3 (adenosine A3 receptor): pKi 5.718; gpcr
- ADRA2A (adrenoceptor alpha 2A): pKi 6.699; gpcr
- ADRA2B (adrenoceptor alpha 2B): pKi 7.071; gpcr
- ADRA2C (adrenoceptor alpha 2C): pKi 6.135; gpcr
- CA12 (carbonic anhydrase 12): pKi 5.16; enzyme
- CA13 (carbonic anhydrase 13): pKi 5.16; enzyme
- CA14 (carbonic anhydrase 14): pKi 5.18; enzyme
- CA3 (carbonic anhydrase 3): pKi 5.2; enzyme
- CA4 (carbonic anhydrase 4): pKi 5.25; enzyme
- CA5A (carbonic anhydrase 5A): pKi 5.14; enzyme
- CA5B (carbonic anhydrase 5B): pKi 5.23; enzyme
- CA6 (carbonic anhydrase 6): pKi 5.29; enzyme
- CA7 (carbonic anhydrase 7): pKi 4.96; enzyme
- CYP2D6 (cytochrome P450 family 2 subfamily D member 6 (gene/pseudogene)): pIC50 5.523; enzyme
- DRD3 (dopamine receptor D3): pKi 7.538; gpcr
- HTR6 (5-hydroxytryptamine receptor 6): pKi 5.56; gpcr
- MAPK3 (mitogen-activated protein kinase 3): pIC50 6.111; kinase
- SLC6A2 (solute carrier family 6 member 2): pKi 6.035; transporter
- SLC6A4 (solute carrier family 6 member 4): pKi 5.971; transporter
- TLR9 (toll like receptor 9): pIC50 5.2; membrane receptor
